hsa-miR-4308
Homo sapiens, Harmonizome dataset TargetScan Predicted Conserved microRNA Targets

Link: http://www.targetscan.org/cgi-bin/targetscan/vert_70/targetscan.cgi?mirg=hsa-miR-4308
Set type: microRNA
Association: target gene-microRNA associations predicted using conserved miRNA seed sequences
Measurement: association by computational motif search

Genes (336):
RNF183, APPBP2, PRDX3, PKD2, EIF2S1, CWC25, BLMH, SLC35E1, EMSY, SRGAP2, LRFN2, PTGR3, SLC35A3, PAQR9, MSMP, OR9Q1, SACK1A, ONECUT2, ZBTB34, SYT12, GMFB, TMEM8B, ZFYVE1, TRPC1, SSH1,
HSF5, PPP3R1, PRPF40B, METTL8, NIPBL, POU6F1, CYREN, KCNJ14, PCYT1B, PDCD4, SRCAP, CASQ1, CLDN10, CDADC1, AHCYL2, SLC38A7, ITGA5, NEO1, MLEC, POFUT3, SLC34A1, SPRY3, DAB2IP, NDC1, ATRN,
CELF2, CAND2, ZBTB4, MYOG, CLIC6, RRN3, E2F2, AMDHD2, RAB43, KLHDC7A, RTL9, PTPRF, GIPC2, SLC17A7, FFAR3, BICD2, CAMKK1, EMID1, NUFIP1, ACAN, AGAP1, SNTB1, ADD3, GYS1, KLHDC7B,
RAPGEF5, RTL5, ARHGAP23, LASP1, ARHGEF37, MAP3K1, WIPF2, THBS1, ACAP3, SLC1A2, NEUROD2, ARMC8, LIMS2, BCAM, ZFX, TMEM63B, CSRP1, BAIAP2, PXMP4, TRA2B, MLXIPL, CTSB, TLR8, SRSF2, PTPRT,
DLX3, SART1, PLD4, TSC1, UBE3C, UBTF, SYN2, UBE3B, DUSP5, TNFSF14, FRAT1, ISY1-RAB43, ZNF280C, THUMPD1, PLA2G12A, OTUD7B, OTX1, RPP30, PCDH11X, PDCD11, RC3H1, RAG1, TMEM129, SOX21, EPB41,
RNFT2, AGFG2, PCDH11Y, VPS25, SDK2, PORCN, SMPD3, RIC8B, CELF1, POU3F2, IL33, ADAM19, MARCKS, TMEM266, FIGNL2, CTDSPL, ELOF1, NRP2, PRPF40A, APBA1, TXLNA, FZD5, CPSF2, ADAMTS4, KCNE5,
SCRT2, NMT1, OLA1, FZD7, HDAC1, PSMB2, TNPO1, LRP3, DESI1, SLC23A2, TSPOAP1, SEC61A1, ZC3HAV1L, MINDY2, SCRT1, RASL10B, GTPBP1, PTPN7, ZCCHC14, GPR153, TTC39C, BCR, IL17REL, CACNA1C, CALN1,
SEMA7A, PI4KB, ORAI3, P4HB, PHETA1, SETD7, TANC2, PHC2, LHFPL2, SMARCD1, FBXL20, TMEM151B, STX5, DBN1, NFE2L1, SPEG, GNAI3, RRAGC, RCE1, EPHA10, PHOSPHO1, PGCKA1, NOS1AP, FBXO40, NYAP1,
RNF41, DENND4B, ADCY6, MAN1C1, BEAN1, SYNM, ERBB4, TRIM44, PIP4P1, USP46, ACVRL1, CLIP3, PAPPA, ARF3, EIF5, APBB1, CHKB, CANX, ABCG4, GRM2, SYT7, CSNK1G1, KLHL29, FOSL2, BAHCC1,
STUM, ARHGEF2, GAB2, COTL1, RASL12, SYVN1, MBD6, WWP2, PPP6R1, MAP3K11, RBM14, RARG, GDF11, TMEM38A, CCDC88A, ESRRA, PRKCA, GATAD2A, FOXP2, FIMP1, AGBL4, TMEM164, TMEM201, FBXL19, CNNM1,
OTP, UBASH3B, MGA, SLC25A1, ELK1, ENAH, RCAN2, MDGA1, MINK1, GIGYF1, ACSL4, GJD3, TRIM67, STXBP5L, KAT6A, SPTBN4, DOCK3, KMT2D, AKT2, KMT5C, EYA3, NDUFA11, CREB5, ATP1B2, TGFBR1,
CAMK2N2, TRABD2B, TMEM178B, ERP44, MAML1, RNMT, TSPAN18, NECTIN1, OPCML, NTN1, CALU, PTGFRN, SSR3, INPP5B, TVP23A, RASAL2, ITPRIP, RIMKLA, RIMS3, XPO4, SRF, EPHA7, MED1, VPS37B, ATF7,
MAP3K3, IRF1, KDM6B, SH3BGRL2, AGPS, PRKAA1, MAFG, UBN2, CDHR3, HIPK2, DLG3, SLC7A2, LMOD1, KLHL3, ABHD2, BMPR1B, SMIM12, INSR, CYB5B, VPS53, FAM168B, RAB14, KCNA6, EPB41L5, PTGIS,
NOL4L, ERF, RUNX1T1, APOOL, CLIC5, ZCCHC24, CHTF8, CPLX2, SDC3, RIOX2, SGCD
